Set: abnormality of potassium homeostasis
Species: Homo sapiens
Database: Harmonizome dataset HPO Gene-Disease Associations
Description: An abnormal concentration of potassium. (Human Phenotype Ontology, HP_0011042)
Link: http://compbio.charite.de/hpoweb/showterm?id=HP:0011042
Set type: phenotype
Association: gene-phenotype associations by mapping disease genes to disease phenotypes
Measurement: association by data aggregation

Genes (35):
AIP, BMPR1A, BSND, CA12, CACNA1D, CACNA1S, CASR, CLCNKA, CLCNKB, COL3A1, CTNS, CUL3, CYP11B1, CYP11B2, HSD11B2, INVS, KCNJ1, KCNJ10, KCNJ5, KLHL3, LPIN1, NR3C2, OCRL, RYR1, SCN4A,
SCNN1A, SCNN1B, SCNN1G, SLC12A1, SLC12A3, SLC26A3, SLC2A2, SMAD4, WNK1, WNK4
